# Spleen-memory b cell

Organism: Homo sapiens
Source: Harmonizome dataset Tabula Sapiens Gene-Cell Associations
Set type: cell type
Association: gene-cell type associations by differential expression of gene across cell types
Measurement: gene expression by RNA-seq

memory b cell from spleen associated with CL_0000787 (Tabula Sapiens)

Genes (100):
CDK5R1 CR2 FCRL3 CD72 SLC38A11 RALGPS2 ZNF331 GPR18 CD22 ZNF891 BANK1 ABHD6 STEAP1B ORAI2 ARHGAP25 DTX1 CR1 CXCR5 PARP15 CKAP2 ZNF141 GALNTL6 PLCG2 LTB LILRA4
SEMA7A GRAP PIGB VPS37B BCL11A SNN TNFRSF13C NCR3 RHOH FCHSD2 AIM2 SP110 COL4A3 L3MBTL3 TRAF5 LY9 SP140 PARP14 GRAPL PAX5 NGLY1 IKZF3 TRAF3 NR4A2 ST6GAL1
GEN1 TRANK1 SPIB ZNF571 TIGD3 TNFRSF13B BLNK ANGPTL6 TLR10 SWAP70 IL16 PLD4 BCAS4 CD83 CCSER1 TTC24 BTG1 NBPF14 NCOA3 NIN CD79A PRDM2 VPREB3 MCOLN2 WDFY4
PIKFYVE CYB561A3 CD52 CASP9 FNBP1 PLEKHG1 GSAP SEL1L3 JADE3 ESR2 UPF2 MYO7B PRDM4 AFF3 HLA-DQA1 RPL22L1 SIDT1 ZBTB1 BTK YPEL5 PDE4B FBXO41 CNTRL ZMAT1 BOD1L1
